negative regulation of smooth muscle cell-matrix adhesion
Mus musculus, Gene Ontology annotations

Any process that stops, prevents, or reduces the frequency, rate or extent of smooth muscle cell-matrix adhesion.

Identifier: GO:2000098
Parent terms: is a negative regulation of cell-matrix adhesion; is a regulation of smooth muscle cell-matrix adhesion
Regulates: negatively regulates smooth muscle cell-matrix adhesion
Aspect: biological process
Evidence codes: IEA electronic annotation; ISO sequence orthology; ISS sequence or structural similarity

Genes annotated directly (2):
- Apod (apolipoprotein D): involved in, ISS; IEA; ISO
- Serpine1 (serine (or cysteine) peptidase inhibitor, clade E, member 1): involved in, ISO
